breast angiosarcoma
Danio rerio, Alliance of Genome Resources disease annotations

An angiosarcoma and sarcoma of breast and vascular neoplasm of breast that is located in the cells that line the blood vessels within the breast or underarm area.

Identifier: DOID:4511
Synonyms: angiosarcoma of the breast; hemangiosarcoma of the breast
Parent terms: is a angiosarcoma; is a breast sarcoma
Evidence codes: IEA electronic annotation

Associated genes (4):
- kdr (kinase insert domain receptor (a type III receptor tyrosine kinase)): implicated via orthology, IEA based on KDR (Hsa)
- pik3ca (phosphatidylinositol-4,5-bisphosphate 3-kinase, catalytic subunit alpha): implicated via orthology, IEA based on PIK3CA (Hsa)
- ptprb (protein tyrosine phosphatase receptor type b): implicated via orthology, IEA based on PTPRB (Hsa)
- ptprbl (protein tyrosine phosphatase receptor type B, like): implicated via orthology, IEA based on PTPRB (Hsa)
